PLEK2
Homo sapiens, miEAA, miRTarBase mature

microRNAs (2):
- hsa-miR-138-5p
- hsa-miR-193b-3p
